Gene set: axon midline choice point recognition (GO:0016199)
Species: Drosophila melanogaster
Database: FlyEnrichr library GO Biological Process 2018
Set type: genes annotated to a Gene Ontology biological process

Genes (25):
- Abl (Abl tyrosine kinase)
- alpha-Spec (alpha Spectrin)
- beta-Spec (beta Spectrin)
- comm (commissureless)
- drl (derailed)
- dsx (doublesex)
- eIF2beta (eukaryotic translation initiation factor 2 subunit beta)
- fra (frazzled)
- fru (fruitless)
- Galphaq (G protein alpha subunit q)
- Gyc76C (Guanylyl cyclase at 76C)
- kra (krasavietz)
- lola (longitudinals lacking)
- Nedd4 (Nedd4)
- PlexA (Plexin A)
- Rac1 (Rac1)
- RhoGAP93B (Rho GTPase activating protein at 93B)
- robo1 (roundabout 1)
- Sac1 (Sac1 phosphatase)
- Sema1a (Semaphorin 1a)
- shot (short stop)
- sli (slit)
- Sos (Son of sevenless)
- Trim9 (Tripartite motif containing 9)
- tutl (turtle)
